Cell type: Myeloid progenitor cell, Embryonic brain
Species: Mus musculus
Database: CellMarker 2.0
Cell Ontology: CL:0000839
Papers: De novo generation of macrophage from placenta-derived hemogenic endothelium. Developmental cell 2021 (PMID 34197725)
Tissue: Embryonic brain
Condition: normal

Marker genes (2):
- Myb (Myb proto-oncogene, transcription factor): experiment (PMID 34197725)
- Spi1 (Spi-1 proto-oncogene): experiment (PMID 34197725)
